Organism: Homo sapiens
Source: Enrichr library Rummagene transcription factors
Set type: gene sets mined from supplementary tables of open-access papers
Resource: https://rummagene.com/

Genes (33):
ZSCAN2, ZSCAN20, ZSCAN21, ZSCAN22, ZSCAN25, ZSCAN26, ZSCAN29, ZSCAN30, ZSCAN4, ZSCAN5A, ZSCAN5B, ZSCAN5C, ZSCAN5DP, ZSWIM1, ZSWIM2, ZSWIM3, ZSWIM4, ZSWIM5, ZSWIM6, ZSWIM7, ZSWIM8, ZUP1, ZW10, ZWILCH, ZWINT,
ZXDA, ZXDB, ZXDC, ZYG11A, ZYG11B, ZYX, ZZEF1, ZZZ3

Gene set: PMC10247733-41408 2023 863 MOESM2 ESM.pdf-582-ZSCAN18 ZSCAN18
Study: PMC10247733
